all-trans retinoic acid 4-hydrolase activity
Xenopus laevis, Gene Ontology annotations

Catalysis of the reaction: all-trans-retinoate + O2 + reduced [NADPH--hemoprotein reductase] = all-trans-(4S)-hydroxyretinoate + H+ + H2O + oxidized [NADPH--hemoprotein reductase].

Identifier: GO:0062182
Parent terms: is a retinoic acid 4-hydroxylase activity
Aspect: molecular function
Evidence codes: IEA electronic annotation

Genes annotated directly (1):
- cyp26a1.S (cytochrome P450 family 26 subfamily A member 1 S homeolog): enables, IEA
